Sickle cell anemia
Homo sapiens, Enrichr library Rare Diseases AutoRIF Gene Lists

Set type: genes associated with a disease
Resource: https://amp.pharm.mssm.edu/geneshot/

Genes (104):
ABO, ACE, ACR, ADA, ADAMTS13, ADO, AHR, ANG, APC, APOL1, APP, ARC, ASL, BAD, BCAM, BCL11A, BCR, C3, CA2, CAD, CCL2, CCL5, CCR5, CD163, CD34,
CD36, CD4, CD40, CD47, CIC, CRP, CST3, CXCL10, DAO, EFS, EGFR, EPO, FAS, FEV, FLT1, G6PD, GPI, GSTM1, GSTT1, HAMP, HBA1, HBA2, HBB, HBD, HBG1,
HBG2, HBS1L, HEBP1, HFE, HIF1A, HLA-A, HLA-DRB1, HMOX1, HP, ICAM1, ICAM4, IL10, IL6, ITCH, ITGA4, KCNN4, KIT, KLF1, KY, MAL, MARS1, MBL2, MPO, MSC, MSN,
MTHFR, MYB, NFE2L2, NOS3, PAH, PGD, PGF, POLE, PTH, REN, RHCE, RHD, RHO, SARAF, SCD, SCT, SRI, TAT, TF, TG, TGFB1, THBS1, TLE5, TLR4, TNF,
TNN, UGT1A1, VEGFA, VWF
